Gene set: abnormal carpal bone morphology
Species: Mus musculus (genes given as human orthologs)
Database: Harmonizome dataset MPO Gene-Phenotype Associations
Description: any structural anomaly of the nine nodular bones of the joint between the forelimb bones and the front paws/hands consisting of the scapholunar, triangular, greater multiangular, lesser multiangular, capitate, hamate, centrale and the sesamoids (Mammalian Phenotype Ontology, MP_0000554)
Link: http://www.informatics.jax.org/searches/Phat.cgi?id=MP:0000554
Set type: phenotype
Association: gene-phenotype associations from phenotyping studies of knockout mice
Measurement: association by various assays depending on phenotype

Genes (33):
SALL4, BMPR1B, EVX2, SALL1, MDGA2, TBX5, HOXA13, HOXD11, FLNB, FMN1, TBX3, LMBR1, HOXD12, KCTD10, ZEB1, ZIC2, CHSY1, GDF5, NPR3, FGFR1, FOXC1, IFT88, SMAD3, IHH, SLC25A21,
HOXA11, CYP51A1, COL1A1, HOXD13, CCN3, GLI3, GDF6, TP63
